GO term: phosphomevalonate kinase activity
Species: Homo sapiens
Database: Gene Ontology annotations
Description: Catalysis of the reaction: (R)-5-phosphomevalonate + ATP = (R)-5-diphosphomevalonate + ADP + H+.
Identifier: GO:0004631
Parent terms: is a kinase activity; is a phosphotransferase activity, phosphate group as acceptor
Aspect: molecular function
Evidence codes: EXP inferred from experiment; IBA biological aspect of ancestor; IDA direct assay; IEA electronic annotation; TAS traceable author statement

Genes annotated directly (1):
- PMVK (phosphomevalonate kinase): enables, IDA PMID:14680974; IDA PMID:16519518; EXP PMID:17902708; IDA PMID:8663599; 4 more
